# anandamide 14,15 epoxidase activity

Organism: Sus scrofa
Source: Gene Ontology annotations
Aspect: molecular function
Evidence codes: IEA electronic annotation

Catalysis of the reaction: N-(5Z,8Z,11Z,14Z-eicosatetraenoyl)-ethanolamine + O2 + reduced [NADPH--hemoprotein reductase] = H+ + H2O + N-(14,15-epoxy-5Z,8Z,11Z-eicosatrienoyl)-ethanolamine + oxidized [NADPH--hemoprotein reductase].

Genes annotated directly (1):
- CYP2D6 (cytochrome P450 family 2 subfamily D member 6): enables, IEA

Identifier: GO:0062189
Parent terms: is a anandamide epoxidase activity
